# Common Bile Duct Calculi

Organism: Homo sapiens
Source: DisGeNET, curated associations
Class: Body Substance

Associated genes (4):
- CCK (cholecystokinin): score 0.30; CTD; 1 papers
- GNAS (GNAS complex locus): score 0.30; CTD; 1 papers
- HMGCR (3-hydroxy-3-methylglutaryl-CoA reductase): score 0.30; CTD; 1 papers
- ABCG8 (ATP binding cassette subfamily G member 8): score 0.30; CTD; 1 papers

UMLS: C0009438
